# positive regulation of mitotic cell cycle spindle assembly checkpoint

Organism: Candida parapsilosis CDC317
Source: Gene Ontology annotations
Aspect: biological process
Evidence codes: IEA electronic annotation

Any process that increases the rate, frequency, or extent of the mitotic cell cycle spindle assembly checkpoint, a cell cycle checkpoint that delays the metaphase/anaphase transition of a mitotic nuclear division until the spindle is correctly assembled and chromosomes are attached to the spindle.

Genes annotated directly (1):
- IPL1 (aurora kinase): acts upstream of or within, IEA

Identifier: GO:0090267
Parent terms: is a positive regulation of cell cycle process; is a positive regulation of spindle checkpoint; is a regulation of mitotic cell cycle spindle assembly checkpoint
Regulates: positively regulates mitotic spindle assembly checkpoint signaling
